Gene list: VZ in caudal hippocampal proper
Species: Homo sapiens
Database: Harmonizome dataset Allen Brain Atlas Prenatal Human Brain Tissue Gene Expression Profiles
Set type: tissue
Association: gene-tissue associations by differential expression of gene across tissues
Measurement: gene expression by microarray

High expression (1642):
MPHOSPH6, TUBA1B, ERO1A, UBA5, TMEM33, ODR4, ANKRD53, RAN, EED, ZNF83, CEBPZ, DPM1, MTIF2, URI1, TMEM68, AMOTL2, RNFT1, SERPINB10, CERS3, EREG, MARCKS, TFAMP1, ANKRD31, EXOSC9, CEP70,
NAE1, TBCEL, ANHX, SPTLC1, PSMA2, EIF3M, CBR4, HPF1, ORMDL1, HIGD1C, ELMOD2, SDC4, XPA, APIP, EIF1AY, RRP15, ACTR8, NUDT12, ZNF320, SLCO1B1, OR4C15, ZNF518B, SENP1, SAV1, MITD1,
ZNF181, MTERF3, SBDSP1, ZDHHC6, ATPSCKMT, UGP2, DCANP1, CRB2, THAP6, THAP10, IL22RA2, YES1, MIMS1, SIX5, DNAJC2, ZRANB3, HINT3, ENY2, LOC389705, SSBP1, POGLUT1, OR6K2, MIP, TIMM21, PRDM7,
SPMIP8, TYW5, TMEM263, GPCPD1, ATG5, COMMD6, CARNMT1, PAN3, MCFD2, TMED10, OXNAD1, TVP23C, ALG5, PRPF18, FZD6, UBR1, STRAP, TAF5, DNAJC10, CCT5, PSMC6, TPRX1, LOC100289060, USP48, DHX40,
BCCIP, CRIPT, GNPDA2, LTV1, TMX3, RPF1, PYROXD1, GPBP1, TMEM267, GALNT4, RSL24D1P11, CBLL1, THAP5, TIAL1, SENP6, IER3IP1, GTPBP4, TSEN15, COMMD8, PTPRU, SPCS2, TCAIM, DDX10, SBK1, TRAPPC13,
LRPPRC, UBXN8, ZNF721, RPL17P50, MED4, ZNF300P1, HIBCH, TRMT10B, SMIM15, BRIX1, TBK1, HSPA14, ZNF230, PIK3C2G, CCDC126, RPF2, TAB2, FGF8, ALG10B, LYSMD3, MOB1A, ZNF799, NUDCD2, CCDC69, DLL1,
UTP3, PRIMPOL, KCTD3, ATP11B, PALB2, PRPF38B, LOC341378, CARD8, C8orf76, MCM9, TMF1, BLZF1, ZNF780A, HCFC2, PGGT1B, METAP2, ACADSB, MED23, SLU7, DIAPH2, ERI1, SSR1, ZNF613, ETFRF1, NFYB,
ZNF615, PFKFB1, GMFB, PIGF, SPOPL, BCKDHB, RFC4, MTRF1, RHBDD1, UTP15, SRSF3, APOA4, SRGAP2C, ZNF830, GGCT, RPAP2, PCNP, DCAF13, CEP44, RPS6KB1, OR2T27, RBAK, BAG4, CTDSPL2, FLJ21408,
FAM8A1, ATG4C, MEX3C, GALNT6, CCPG1, RSL24D1, TSN, MOCS2, EYS, TRIM25, XRCC4, NEBL, RBBP7, CNBP, FAM182A, DBF4, TRIAP1, CLDN12, POLR2M, FNDC3A, LOC442293, RPRD1A, CROT, ZNF780B, SPTY2D1,
POP4, DMXL1, CIBAR1P2, NAP1L1, PAXIP1-AS2, PPA1, ZBED8L, HAUS3, NIFK, ATG12, SPATA7, PHC3, RSBN1L, IL13RA2, RPL21P44, RBM41, MDM2, TMEM209, HSPA13, TWF1, SCFD1, BMS1P1, EFCAB7, SAR1B, EGR3,
NKAP, C11orf65, UBA2, KYAT3, FLJ37201, ZNF227, KATNBL1, FRG1, TIPIN, RAP1A, ZMYM5, CA7, ZNF572, SMC5, CETN3, ITSN2, ZNF334, FIP1L1, TAF9, ZNF682, AGTPBP1, PPIL3, THAP12, ANAPC4, TWSG1,
RPL23, ZNF14, BRD7, SEC22A, TMEM161B, FURIN, DHRS4-AS1, MRPL42, USP25, LYPLAL1, ABI2, OSBPL11, SOX6, ZNF563, HSDL2, E2F6, AMZ2P1, CHAC2, CEP20, NRAS, ZNF229, USP38, SNX24, GPBP1L1, ZNF781,
RFXAP, CEP192, NMD3, GCC2, LOC400756, RPS3A, EXOSC3, FUNDC1, SIRT5, ABCB7, PUS7L, DYRK1B, HERC4, LSM3, SUMF1, DMTF1, NPM1, SCYL3, GKAP1, SEC11A, ZNF273, OR5A1, HELQ, ZFP62, RFESD,
METTL5, HAS2, RABGEF1, HNMT, MSTN, UGGT2, OPHN1, SETD6, C2orf76, GTF2H1, FNTA, PTPN12, WBP4, ZNF322P1, ASMTL-AS1, EIF1AX, RAD50, HS2ST1, TUBD1, PEX13, COL21A1, OARD1, ZMYM4, MTR, INTS6L,
RAD51B, HCCS, RBL2, ZNF568, LOC100131360, CLHC1, IARS2, ARPP19, DCUN1D4, GCFC2, C5orf34, CTR9, ZFAND1, LINC00900, PCMTD1, RIOK2, CEP120, CENPC, RBM12, KIAA1586, GULP1, TSHR, SNX5, RAD23B, ZNF700,
QKI, CDC7, CLEC4A, GLO1, DTWD1, E2F3, IL19, KLHL21, PPP1CC, AASS, TRMT11, AMMECR1L, RIGI, DHFR2, ACOT9, CCDC18, VPS13D, PABIR3, SEPTIN10, PDS5A, MCCC2, CNOT6, TMTC4, FAM209B, ICE1,
SUPT3H, POLG2, ASAP1-IT1, PNRC2, SMAD5-AS1, GCSH, SPART, ZNF559, RPAP3, MARCHF5, MMADHC, TSPAN19, PPWD1, HNRNPLL, TEFM, OSGIN2, AZI2, GOSR1, ZNF177, DTWD2, CENPQ, CSTL1, NDC1, SPATA1, RPL21,
NBN, CCNH, GK, RIPK1, KBTBD3, PTPRN, CHD1, CEP350, PRSS42P, NCAPG2, ARL1, AEBP2, LOC727916, LAPTM4A, NANOS1, MORC4, GALK2, RNF141, OR7G2, FAN1, SEC22B, FASTKD2, CREM, ZNF578, INVS,
PCDHA8, UBE2Q2, PAIP1, NUP107, ZSCAN31, C9orf43, METTL23, MTIF3, NUP54, FBXO21, VPS13C, RPIA, FBXO28, KRCC1, PIN4, PROKR2, RWDD4, LINC00977, BBS2, C3orf38, XKR5, TMED7, ATP5PB, VPS4B, PCGF6,
EFCAB14, SACK1F, ZRANB2, UTY, SPRED1, WDR17, ZNF564, FAS, PGCKA1, STAM2, MIER1, B4GALT6, LRRCC1, BRD7P3, GTF2F2, LOC100130746, LARP7, LINC02912, DPH6, POTEA, YTHDF3, SEM1, RPL36A, CCNT2, DOCK7,
ZNF93, RBMXL1, SRP9, LYAR, NUP35, NIPBL, CAPN7, ZKSCAN5, ATAD2, SNRPG, EXOG, LOC100288233, ZNF268, SMC3, PAWR, PI4K2B, USP1, CRY1, HMGN1, ERGIC2, RLN1, MAP3K2, MTM1, IPO11, SLFN12,
RARS1, MIR9-2HG, OPN1LW, CNN3, PCMTD2, MTERF1, RNF222, HSPA4, RTRAF, SPDYE2, SNX13, ADGRA3, XPO1, SERAC1, B4GALT4, SLC71A2, ZNF12, ARL5A, LOC100128398, LAMTOR3, FIRRM, TAF1A, XRN1, RECQL, TAB3,
SVIP, TASOR2, CNIH1, POLR3B, RNF6, NDUFAF6, RPL22L1, DYNLT1, AGPAT5, CDC50A, LDHB, SLC22A11, DR1, MFN1, RPL10A, CIPC, CEP162, ETAA1, SAXO6, CUL4A, PTRH2, PEX12, CEP135, ZDHHC15, PRKD3,
USH1C, RNF20, MCMBP, SUV39H2, RAB3GAP2, NAA50, EEF1AKMT2, HSBP1, IL24, SWAP70, MSH2, WDR89, SELENOP, THUMPD1, UMAD1, UNC50, SLMAP, PMS1, RHEB, TMEM50B, AIMP1, OFD1, MOB4, PUM3, UBXN2A,
RNF170, STX8, ITCH, RPE, PHAX, RBM7, CAND1, WNT2, KRTAP4-11, SOCS6, FNDC1, PIP5K1P1, MDM4, CCDC150, TM2D1, CCDC28A, SLC6A5, LINC01249, NOTCH2NLA, ZMYM1, UVSSA, GPRC5D, ATAD1, PIGA, ZNF137P,
USP8, MRPS22, FAIM, GNRHR2, GTF3C6, MCL1, NAA15, PLS3, ZNF451, IFTAP, ZNF649, AFG2A, LBX2, CDK17, RBM26, HMGB1, FGG, PTX4, RBBP8, ZNF606, CLDN22, IGSF22, INSIG2, GLDC, STK3,
CCDC50, TMA16, ZNF225, ZBED5, RAD21, CNEP1R1, IMPACT, SORBS1, NBPF22P, WEE1, HELLS, CLPX, SOX9-AS1, SPDYE5, ELOVL2, DYNC2LI1, NOC3L, SLC45A2, USO1, MAD2L1, ACER3, CARF, ZNF654, GLIDR, DEMA1,
SCRN3, COX11, PIK3C2A, SCD, PDCD4, CCAR1, ZNF655, MALT1, RIN2, ANKHD1, CYP4F2, SPATA46, HMGN3, SPTSSA, NOM1, MFSD1, TAS2R19, PPM1B, CPSF6, TSPAN12, RMDN2, NGDN, MAGEC1, GPALPP1, EHMT1,
CREBZF, PSMA3, MLH3, SACM1L, LCN6, ECT2, SMIM20, TRAM1, TMEM237, SPIN4, SPDYE1, TRMT61B, DAGLB, RIDA, KTN1, GDF5, PHF10, CARNS1, IMMP1L, DNAH17, SDHAF3, LOC440173, GTF2E1, ZNF812P, AFG3L1P,
HOXC12, NUDT6, SPANXA2-OT1, CLTRN, FGD2, GLYATL1P2, RIF1, NR2E3, REN, COQ2, DCUN1D5, ZNF224, ZFY, LINC00305, ZP2, MATR3, MINPP1, MTNR1A, KRIT1, DNAL1, RAD1, HORMAD2, TRDMT1, IRS1, LRRK2,
RAB28, POU2F3, ZNF625, CSNK1A1L, FBXO43, MEOX1, RNF145, GEMIN2, DMRT3, PRSS21, SLC16A10, SRSF1, REG1CP, TMCO1, ZNF287, ZNF267, UBE2V2, MSRB3, FRG2C, TMEM128, TASOR, ACSM3, MTDH, FGF2, APCS,
NUP133, RHOT1, COX6C, MKKS, NMRK2, GK5, GTF2H3, PPIL4, DCTN6, ALG11, CDNF, SELENOF, SERPINB7, CTF1, SLC33A1, ANKRD26, HDHD2, HAND1, PHTF1, LOC100147773, HFM1, SCRG1, SIAH1, FGFRL1, USP41P,
NUP62, SYT8, CA2, POMP, CNOT1, MSH3, ING3, NR1D2, TMEM182, SCAND3, SMARCA5, FUT6, ZNF770, CYP39A1, ZNF136, TBC1D31, TEX30, GTF2H2B, ECHDC1, PHF11, PRELID3B, DDX60, ZSCAN29, ZNF713, SNAPC1,
SPDL1, BTBD7, MSL3, ZNF844, TENT2, GALNT5, ERLEC1, ZNF84, ZC3H15, KPNB1, IFT70A, HNRNPR, CCDC82, BET1, NEK4, MARCHF7, NUP155, OR8H1, SEPSECS, DSC3, ANGEL2, DHX32, FDX1, KRT35, STX17,
CP, HSPA4L, DNAJC25-GNG10, TMEM41B, SCAF8, CHUK, ZFYVE16, C8orf44, AP4E1, LOC442517, GABPA, YEATS4, SLIRP-OT1, KCNA3, HACE1, IL17C, DPY19L4, CCDC15, CD2AP, C17orf75, MORN1, DEK, PCGF5, RPEL1, TFB2M,
BTBD19, CTSO, BMP10, SLC38A2, ACER1, ELK1, CCT6B, SUGT1P3, PGRMC2, GOPC, CEPT1, SLC25A3, CASP3, TBC1D15, PM20D2, DMRTA1, ADAM32, TDP2, CIP2A, NUDCD1, DDX46, PLA2G2C, SLC25A40, PEX3, ITM2B,
TMEM106B, LRRC69, SH3BGRL, JKAMP, SCP2D1-AS1, GTPBP10, TMEM87A, GNA13, SCT, PLEKHG1, ATF7, ZNF449, FAM91A1, WASHC4, PTGR2, LOC389895, GPR107, SUSD1, ZNF711, PRP4K, ELOVL5, RWDD3, CPSF3, NR1I2, ZNF577,
C4orf50, UBXN4, IARS1, FIGNL1, LRRC37A17P, TATDN1, FZD3, IL33, LOC100132977, LRRC9, ZNF69, CHML, HMGN4, NOX1, TERF1, ACAT2, SACS, KMT5A, RHBDL2, CCL21, SMIM13, NFIC, SPAG9, FLVCR2, SLF1,
CGRRF1, OPA1, BNIP2, ZNF485, GLYATL2, VEZT, EIF4E, ZNF232, OR52A1, POGLUT2, CCDC121, OR52R1, ZCWPW2, HAT1, ARL17B, API5, KIRREL3-AS3, RBM48, DCTN4, SAAL1, DLD, THG1L, COPB1, PSMB9, LEPROTL1,
PRKD1, ANKRD13C, DDX19A, INTS13, TOGARAM1, LOC100128816, TRPC6, PIBF1, NR5A1, TIGD7, FPR3, CEP43, ZNF182, TMEM167A, MRE11, PIK3R5, STAT1, RIT1, TTC39B, SUMO3, CPSF2, ALG6, SLC22A5, RAB10, ZHX1,
UBE2E1, ZSCAN26, PRMT9, TMEM64, EIF5A2, ALG13, BCAS2, CBR3, TRPM7, RBP7, AGGF1, VN1R5, RYK, RPS20, MOSPD2, C10orf67, ZNF263, SHCBP1, TKTL1, THOC7, KIF20B, RAP1B, L3MBTL4, CA9, PPP2R3C,
ZNF709, TARS3, FAM227B, MCHR2, PFN4, TMEM63B, RBM28, ZDHHC20, ZNF214, FYB2, PIGK, SYCP2, LHX3, ERLEC1P1, ZNF396, TSC22D2, RMND5A, LIPC, CBX3P2, MCCC1, HMGB3P24, GHSR, CWC22, SHLD2, POLR3G,
RASSF3, ASTN1, FAM225B, DUS4L, KCNJ13, TP53BP2, FAM218A, CWC27, CLEC2D, LOC646127, FAM149B1, SLAMF1, MEGF10, SUZ12, IFIH1, BCL10, NFAM1, MELK, PIGY, XPOT, PARP9, PDCD10, UBL3, LYPD2, SEPTIN2,
BNIP3L, BBIP1, GZF1, H2AZ1, LRRFIP1, SERPINA11, PDSS1, DNA2, PARP11, TAF9B, MPP7, UCHL5, ALG10, GOLGA4, MIB1, CCNL1, DENND4C, CIB4, PDIA6, INTS8, ZNF562, UBE2D3, GSKIP, PPP1R15B, TLR3,
PRKG1, SLC22A25, APPBP2, PMPCB, NKX2-6, SPINK1, ADH5, SLC5A5, ZNF808, TBC1D12, NARS1, VSIG2, AP5M1, ZNF638, NGLY1, ATP10A, OVGP1, CRBN, HOXC5, GK3, ELF1, GDF2, DENR, KMO, OTUD6B,
AKTIP, RICTOR, TTC14, KCNH7, ATP12A, CRKL, CDK15, KPNA4, MYNN, OR51S1, MRPL3, ABCE1, ABHD13, PSIP1, HBP1, ZNF614, LDLRAD4, DRD3, ZCRB1, SLC9B1, G2E3, CCDC138, MICU2, DDIAS, RBM18,
CDK19, TTC8, RAD17, DCLRE1A, RCN2, LOC727820, SMC6, INTU, LACTB2, PHIP, KATNA1, PDZD8, RBM34, PLOD2, HSPE1, ZNF567, PGBD1, MTMR6, TMED10P1, STAT2, TMEM126A, STAG3, H2BC18, USP16, TRIM4,
ZNF260, ZNF460, GPR180, USP47, NAT1, ERMP1, PWAR5, LSM6, SETX, RPRD2, ZNG1F, ABI3BP, TAS2R10, HMGB3P30, KANSL1L, MRPS31, OGFRL1, COX8C, CYP4V2, ZNF718, YME1L1, MRPL50, SUCO, TXNL1, IL38,
CNGA3, RSBN1, GCLC, IL4I1, CACUL1, CKAP2, EMC2, PIAS2, GEM, APAF1, CAPZA1, UTP6, MAGT1, NUMB, C3orf70, CHORDC1, SERP1, PALS1, FAM114A2, BEX3, MISP, LDAH, DUSP19, MYO5C, MED14,
THPO, PCDH15, GOLPH3L, GOLGA7, CD46, ASH1L-AS1, CCT4, UBR3, WDFY3-AS2, IFT70B, SLA2, TRNT1, OR10J3, CCNG1, MRPL19, ARL13B, BTAF1, WDR12, MRPL33, TAX1BP1, ADCY7, ZNF383, PCM1, IFI44, SELENOS,
CFAP263, SMCHD1, NPY6RP, TOM1L1, IL1R1, MTMR10, ERAP1, VPS54, TNFAIP8, MANEA, RPL26L1, RABL3, FLJ23867, LOC100289290, RAD51AP1, GPATCH2, RAD52, SLC1A7, PLAGL1, CT47B1, VAMP4, TRIM37, FSIP1, GPR153, SIX4,
MAGOHB, KIF27, UFSP2, GIN1, SH3YL1, DNAJB4, ZXDB, CFAP91, KLHL33, GON7, LDHAL6A, MASTL, CDKN2B, ITIH6, F5, ZNF845, ACADM, GORAB, BORCS7, ACTR6, LOC729839, TXNDC9, CTAGE9, POC1B, C10orf88,
CASQ2, PVRIG, OSTCP1, P4HA1, HSPA1L, HSP90B1, BMPR1B, HPS5, SLFN11, SCHIP1, SPATA22, OMA1, LOC284912, DIS3, WNT9B, ZNF732, DPPA3P2, LINC02913, RRM2B, FEZ2, HECW2, MASP2, AKAP8, ITGB1, KLF15,
HERC6, CAPZA2, C5orf15, SBDS, C5, SNX14, RDH14, PPP1CB, ETNK1, SNCAIP, FNBP4, LSM5, TIFA, PRPF38A, IFT74, ZNF257, SYT11, KRTAP12-4, IREB2, PPP2R5A, TMTC3, CRYZ, SUB1, TEX9, RSAD2,
RPS15A, KATNAL2, RLF, NPAT, SHPRH, SSB, U2SURP, SRSF7, IFT81, CTPS2, SAMTOR, RHOQ, SNX19, CCN2, CDC14C, RAB33B, FPGT, ZNF407-AS1, GRSF1, DIPK2A, SLC16A12, NUCB2, TET1, EDRF1, NUFIP1,
DDX10P2, EBLN2, OR6Q1, CEP78, GLRX3, TM9SF3, RPS23, CEBPG, HIGD1A, CNOT9, PTEN, ABCB11, SNRPEP4, GPN3, PCSK6, NEK8, SRBD1, YIPF4, CPD, TRANK1, CYP7B1, LINC01558, PHKB, QNG1, PIGC,
LYRM7, BMPR1A, STXBP3, N4BP2L2, RSF1, ABHD15, DENND6A, SMARCE1, HBS1L, DORIP1, WAC, RUNX1-IT1, ISX, TAF1D, EIF3E, SERTAD2, WDHD1, ANXA4, PADI2, POLR3F, ZNF596, PEX2, OGA, ZFAND5, DNTTIP2,
EGF, COMMD10, KLHL7, PROM1, STYX, ITGAV, ZBED8, GSPT2, ZNF432, DCPH1, ZRANB1, PAIP2, CHRNA10, GLT8D2, SLC35F5, FYTTD1, VAX2, ADAMTS9, ABRAXAS1, AGPS, MBNL1, KBTBD8, UBE2B, FMO5, CTSE,
MTHFD2L, ZNF727, STEEP1, TMEM87B, TAS2R46, SLC9B1P1, B3GNT5, CHRM4, IQGAP1, PIK3R4, RNLS, ATAD5, FAM199X, DSTNP3, LIPT1, ZNF525, ZNF277, COPB2, RLN2, COA5, RSPH3, ZBTB10, RBM45, KRT71, BTG3,
OXGR1, ZNF26, SRPRB, MAP3K5, GGN, GDAP2, COQ7, FRG1BP, AP3B1, IDI1, SPAG1, CYB5R4, HPS3, ASB11, FAM3C, RANBP2, BTN2A2, HSPE1P7, PRSS35, CENPW, POT1, ORC2, TINAGL1, PPIG, FAM204A,
TOP3B, NHERF2, KTN1-AS1, HHAT, KLRF1, RGS20, NSMCE2, RBM46, ACAP2, ZNF571, ACP1, TRAPPC8, LBR, FBXO11, TMSB4Y, TMX1, MRPL39, RUMY4, MYEF2, HOXB9, NXT2, UPRT, TTC27, C9orf40, ZSCAN32,
LOC646890, PABPC1L, MNAT1, TNFSF13B, OR6N2, IFT57, FAM76B, C8orf48, SLC2A4, HERC5, STAG1, ARRDC3, LEAP2, LOC100286946, HAUS1, SMAD6, TTR, ZNF876P, CHST9, GAB1, CDKL4, ANAPC10, ERICH4, NOX4, IRF2,
RPL31P11, SLC10A7, IGFN1, LOC730101, CIRBP-AS1, PPM1A, PARGP1, P2RX2, WDR5B, FKTN, ADK, RFWD3, PFKFB3, SMAD4, LOC100131564, RPGRIP1L, CRHR2, LRRC37B, ATP11C, OR10R2, ZNF367, LTBP3, RNF182, OSBPL9, LYSET,
MEIOC, CEP76, LOC730268, CBFB, CCDC102B, ZNF23, ACTL7A, TBL1XR1, TAS2R31, HECTD4, NPC1L1, UBR7, MRPL35, TMED5, MOCS1, OR4P4, NUDT9, LOC729603, KRABD1, LOC389765, MESD, SCRT1, PIK3C3, REG3A, PNP,
ZCCHC9, ZDHHC2, SLK, GNG10, NIP7, FTCD, VNN2, LVRN, VBP1, DCP2, DRC8, RBM43, PRR35, LRRC19, KIF18B, TAF7, ADPRM, LSM8, NBPF4, MROH1, SMIM3, LRRC37BP1, LOC646903, ZNF296, CTNNA3,
LINC00687, KRT10-AS1, CASP8AP2, MGAT2, CCDC25, STK17B, PPIL6, NEK11, DEFB115, NCAM2, PARPBP, FANCM, AGA, FBXO15, DONSON, MTAP, TBX10
